response to azide
Mus musculus, Gene Ontology annotations

Any process that results in a change in state or activity of a cell or an organism (in terms of movement, secretion, enzyme production, gene expression, etc.) as a result of an azide stimulus.

Identifier: GO:0097184
Parent terms: is a response to nitrogen compound
Aspect: biological process
Evidence codes: IEA electronic annotation; ISO sequence orthology

Genes annotated directly (1):
- Cdo1 (cysteine dioxygenase 1, cytosolic): involved in, ISO; IEA
